Organism: Danio rerio
Source: FishEnrichr library Phenotype GeneRIF
Set type: genes linked to the term through PubMed papers that mention both

Genes (9):
tgfbi, snu13b, unc45b, myo18aa, cyp26b1, barx1, thbs4b, 192346, myo18ab

Set: muscle attachment
